Organism: Homo sapiens
Source: Harmonizome dataset NURSA Protein-Protein Interactions
Set type: interacting protein
Association: protein-protein associations by co-occurrence of proteins in complexes recovered using IP-MS
Measurement: protein complex by immuno-precipitation followed by mass spectrometry

Genes (1):
- PFKL (phosphofructokinase, liver type)

Set: PFKM
phosphofructokinase, muscle. Three phosphofructokinase isozymes exist in humans: muscle, liver and platelet. These isozymes function as subunits of the mammalian tetramer phosphofructokinase, which catalyzes the phosphorylation of fructose-6-phosphate to fructose-1,6-bisphosphate. Tetramer composition varies depending on tissue type. This gene encodes the muscle-type isozyme. Mutations in this gene have been associated with glycogen storage disease type VII, also known as Tarui disease. Alternatively spliced transcript variants have been described.[provided by RefSeq, Nov 2009] (NCBI Entrez Gene Database, 5213)
Link: http://www.ncbi.nlm.nih.gov/gene/5213
